# Human parechovirus 1 VP1

Organism: Homo sapiens
Source: Enrichr library Virus-Host PPI P-HIPSTer 2020
Set type: human proteins that interact, or are predicted to interact, with a virus or viral protein
Resource: http://phipster.org/

Genes (18):
ATM, BRCA1, CD8A, FN1, GRB2, ITGA4, NPM1, PFAS, SFN, SRC, STAT1, STAT3, YWHAB, YWHAE, YWHAG, YWHAH, YWHAQ, YWHAZ
